8-Anilino-1-naphthalenesulfonic acid CTD 00001273
Homo sapiens, Enrichr library DSigDB

Set type: genes related to a drug: targets, kinase assay hits, perturbation signatures and literature links
Resource: http://tanlab.ucdenver.edu/DSigDB/DSigDBv1.0/

Genes (23):
AMBP, APOD, C8G, CASP6, ERAP1, FGF22, GFER, GMNN, GSTA1, GSTO1, KDM4A, LCN1, LCN2, OBP2A, ORM1, PAEP, PAFAH2, PLK1, POLH, POLI, PRMT1, PTGDS, TTR
